Organism: Drosophila melanogaster
Source: Alliance of Genome Resources curated wild-type expression

Genes expressed here (1):
- cher (cheerio): (oogenesis, immunohistochemistry) PMID:10556087; (adult stage, immunohistochemistry) PMID:10556087

Structure: outer nurse cell ring canal rim
Electron opaque outer rim of a nurse cell ring canal.
Identifier: FBbt:00004882
Parent terms: is a nurse cell ring canal rim
